# PMC3912072-pone.0087850.s004.docx-0-List Of Promoters Positive For HA-E2F1 1 E2F1

Organism: Homo sapiens
Source: Enrichr library Rummagene transcription factors
Set type: gene sets mined from supplementary tables of open-access papers
Resource: https://rummagene.com/

Genes (37):
- H4C13 (H4 clustered histone 13)
- H4C16 (H4 histone 16)
- H4C1 (H4 clustered histone 1)
- E2F2 (E2F transcription factor 2)
- H4C11 (H4 clustered histone 11)
- MCM10 (minichromosome maintenance 10 replication initiation factor)
- MCL1 (MCL1 apoptosis regulator, BCL2 family member)
- TP53INP1 (tumor protein p53 inducible nuclear protein 1)
- MCM5 (minichromosome maintenance complex component 5)
- DUSP1 (dual specificity phosphatase 1)
- MTHFD1 (methylenetetrahydrofolate dehydrogenase, cyclohydrolase and formyltetrahydrofolate synthetase 1)
- CDKN1A (cyclin dependent kinase inhibitor 1A)
- ECT2 (epithelial cell transforming 2)
- H4C5 (H4 clustered histone 5)
- H4C15 (H4 clustered histone 15)
- UNG (uracil DNA glycosylase)
- H4C8 (H4 clustered histone 8)
- H4C9 (H4 clustered histone 9)
- H4C3 (H4 clustered histone 3)
- POLA1 (DNA polymerase alpha 1, catalytic subunit)
- MCM3 (minichromosome maintenance complex component 3)
- POLA2 (DNA polymerase alpha 2, accessory subunit)
- H4C4 (H4 clustered histone 4)
- H4C12 (H4 clustered histone 12)
- TYMS (thymidylate synthetase)
- H4C14 (H4 clustered histone 14)
- CDC45 (cell division cycle 45)
- NRP1 (neuropilin 1)
- SLC3A2 (solute carrier family 3 member 2)
- CDK2 (cyclin dependent kinase 2)
- H4C2 (H4 clustered histone 2)
- MCM6 (minichromosome maintenance complex component 6)
- H4C6 (H4 clustered histone 6)
- CDK1 (cyclin dependent kinase 1)
- TOP2A (DNA topoisomerase II alpha)
- PCLAF (PCNA clamp associated factor)
- DUT (deoxyuridine triphosphatase)

Study: PMC3912072
